microRNA set: RHBDL3
Species: Homo sapiens
Database: miEAA, miRTarBase mature

microRNAs (4):
hsa-miR-33a-3p, hsa-miR-521, hsa-miR-615-3p, hsa-miR-8485
